GO term: low-affinity zinc ion transmembrane transporter activity
Species: Aspergillus nidulans FGSC A4
Database: Gene Ontology annotations
Description: Enables the transfer of a solute or solutes from one side of a membrane to the other according to the reaction: Zn2+ = Zn2+, probably powered by proton motive force. In low-affinity transport the transporter is able to bind the solute only if it is present at very high concentrations.
Identifier: GO:0000007
Parent terms: is a zinc ion transmembrane transporter activity
Aspect: molecular function
Evidence codes: IBA biological aspect of ancestor; IEA electronic annotation

Genes annotated directly (1):
- zrfB (low-affinity Zn(2+) transporter ZRT2): enables, IBA; IEA
